Organism: Mus musculus
Source: singleCellBase
Tissue: Thymus

Markers, PMID 32358021 (2):
- Cd4 (CD4 antigen)
- Cd8a (CD8 subunit alpha)

Cell type: Dp cells, Thymus
Papers: UHRF1 Controls Thymocyte Fate Decisions through the Epigenetic Regulation of EGR1 Expression
